Organism: Homo sapiens
Source: ChEA3 tissue library, liver
Content: genes co-expressed with the factor in samples of this tissue

Co-expressed genes (300):
TUT4, NR2C2, NKTR, FOXJ3, BTAF1, HOOK3, DMTF1, AP1G1, DMXL1, ZNF160, RELCH, AFDN, YTHDC1, DPY19L3, SOS1, RALGAPB, PTAR1, UBE4A, SCAF8, FNBP4, AFF1, POLI, DICER1, MIER3, PUM2,
KDM6A, ZNF326, ZKSCAN8, SCAF11, PRPF39, PAPOLA, CCNT2, RGPD6, CHD2, WDR11, AFF4, CCDC186, SRSF11, ZC3H14, ELF2, TTC17, SIPA1L1, NPHP3, LATS1, CEP95, RBM26, NCBP3, SETX, PIKFYVE, TNKS2,
HEATR5B, SENP6, ZBTB40, RBM39, YTHDC2, MED23, SPAG9, USO1, OGA, FBXO11, NPIPB9, ZC3H7A, SETD2, CHST9, PPP4R3A, RP11-488L18.4, SETD5, SF3B1, DYRK1A, USP25, DDX17, ARFGEF1, ANKRD17, PKN2, PRR14L,
ZNF621, AKAP11, NF1, ATG2B, RPS6KB1, USP9X, MARCHF6, PRDM10, ZBTB11, PCF11, CEP350, PIK3C2A, HP1BP3, RCBTB1, DNAJC10, RBM5, TRPM7, CAPRIN2, ZNF445, GXYLT1, FLRT3, SLC25A36, MALT1, KANSL1, WAC,
SLC9A7, LNX2, HNRNPDL, ZNF558, ZFX, SECISBP2L, ARHGAP5, GOLGB1, RSPRY1, OTUD4, JADE3, TASOR2, ZDHHC21, ZNF614, OCRL, ZNF224, SP3, N4BP2, ATXN7, ZFC3H1, NRDC, IBTK, PNISR, MED13L, RICTOR,
ZRANB3, ZFP28, WSB1, RC3H1, CLASP2, USP53, PLEKHH1, ASXL1, VPS13A, PTBP2, TCAF1, UBN2, AK4, CDKL5, SEC31A, ANAPC4, PJA2, SMAD4, FRS2, ATP2A2, USP45, SMARCA1, OCLN, TMEM131, QKI,
CHD1, LEMD3, ZNF841, MED13, TIA1, UBXN4, KPNA3, CCNJ, SMC5, ABCA1, C5, CTPS2, OFD1, MYO9A, ENTPD4, XRN1, WWC2, FLRT2, SCMH1, ZNF644, RBM25, FAM199X, MEX3C, LNPEP, MFN1,
SPG11, FNIP1, IREB2, PRP4K, SLC1A3, MOSPD2, USP48, BRAF, FBXO38, HERC2P9, DYNC1LI2, SEL1L, PHF8, NIPBL, ZDHHC17, RBAK, ZNF318, KPNA1, PANK3, CASD1, ZFYVE16, ZNF711, HIPK1, PTPRM, HSP90B1,
NAP1L4P1, MDM2, CHD6, TJP1, ZNF655, AFP, RUFY3, WDFY2, DCAF5, OSBPL8, KDM3B, COL4A5, NT5C2, PSEN1, GPBP1, GK5, RPS6KA3, GRK3, PHF3, RAPGEF6, NEU3, CAPN7, ZNF761, USP12, TAB3,
MLLT10, SIN3A, ZNF561, RP11-30L15.4, SYTL5, DDX3X, WASHC4, ZNF197, VN1R51P, RP11-420K14.1, ALG13, MRTFB, MAN2A1, TNKS, RBBP6, ZNF225, CASK, SUPT20H, FAR1, LAMA1, DDX42, NAA25, OTX2, HIPK3, ZNF75D,
SMCHD1, SACK1F, PLEKHA5, RSRC2, BLTP1, UBA6, WDFY3, EMSY, MIB1, ZNF667, STAM2, SHPRH, ZNF195, SYNJ1, EP300, ZNF189, USP34, ATP13A3, CCNYL1, ZNF223, COL4A6, KMT2A, TEP1, VPS13C, HNRNPA1P27,
PDS5A, TTC3, ZNF486, THRAP3, SRRM2, USP47, MS4A18, SMARCAD1, DOCK4, LIG4, AGO3, SUCO, SREK1, SCARB2, SON, BIRC2, PWWP3B, ZSCAN30, TRIP12, DDX52, RANBP2, SEC23IP, TTC14, FEM1B, HECTD1

Transcription factor: MYSM1 (Myb like, SWIRM and MPN domains 1)
